Compound: ST51044170
Species: Homo sapiens
Database: DSigDB
Evidence: kinase inhibitor profiling, Roche panel

Targets (1):
- PIM3 (Pim-3 proto-oncogene, serine/threonine kinase): Ki 7.94328 nM
